regulation of Fas signaling pathway
Gallus gallus, Gene Ontology annotations

Any process that modulates the frequency, rate or extent of Fas signaling pathway.

Identifier: GO:1902044
Synonyms: regulation of Apo-1 signaling pathway; regulation of CD95 signaling pathway; regulation of Fas receptor signaling pathway; regulation of FasR signaling pathway
Parent terms: is a regulation of signal transduction
Regulates: regulates Fas signaling pathway
Child terms with annotated genes: negative regulation of Fas signaling pathway (1)
Aspect: biological process
Evidence codes: IEA electronic annotation

Genes annotated directly (1):
- ZDHHC7 (zinc finger DHHC-type containing 7): involved in, IEA

Further genes annotated to more specific terms (1):
- TMBIM1 (transmembrane BAX inhibitor motif containing 1)
